Organism: Macaca mulatta
Source: Gene Ontology annotations
Aspect: molecular function
Evidence codes: IBA biological aspect of ancestor; IEA electronic annotation; ISS sequence or structural similarity

Genes annotated directly (1):
- HPN (hepsin): enables, IBA; ISS; IEA

Genes annotated directly: enables, IEA (36):
- TPP2
- APEH (acylaminoacyl-peptide hydrolase)
- PCSK9 (proprotein convertase subtilisin/kexin type 9)
- PCSK5 (proprotein convertase subtilisin/kexin type 5)
- FURIN (furin, paired basic amino acid cleaving enzyme)
- HTRA3
- IMMP1L
- GZMA (granzyme A)
- PCSK4 (proprotein convertase subtilisin/kexin type 4)
- TPP1
- PRSS12 (serine protease 12)
- PCSK6 (proprotein convertase subtilisin/kexin type 6)
- RELN (reelin)
- DPP6
- MBTPS1
- FAP (fibroblast activation protein alpha)
- PCSK2 (proprotein convertase subtilisin/kexin type 2)
- PREPL (prolyl endopeptidase like)
- DPP8
- GZMM (granzyme M)
- KLK12
- PCSK1 (proprotein convertase subtilisin/kexin type 1)
- RBP3 (retinol binding protein 3)
- PREP (prolyl endopeptidase)
- PCSK7 (proprotein convertase subtilisin/kexin type 7)
- ENDOU (endonuclease, poly(U) specific)
- TYSND1
- DPP9
- ELANE (elastase, neutrophil expressed)
- HTRA1
- IMMP2L
- DPP4
- HTRA2
- DPP10
- CTSG (cathepsin G)
- SNRPA1 (small nuclear ribonucleoprotein polypeptide A')

Genes annotated directly: enables, IBA; IEA (6):
- FAM111B
- PRSS33 (serine protease 33)
- ST14 (ST14 transmembrane serine protease matriptase)
- TMPRSS11B (transmembrane serine protease 11B)
- TMPRSS4 (transmembrane serine protease 4)
- TMPRSS7 (transmembrane serine protease 7)

Genes annotated directly: enables, IBA (24):
A0A5F7ZVW8, CFI, F11, FAM111A, KLKB1, LOC722431, PRSS22, PRSS27, PRSS47, PRSS50, PRSS55, PRSS56, TMPRSS11A, TMPRSS11D, TMPRSS11E, TMPRSS11F, TMPRSS12, TMPRSS13, TMPRSS15, TMPRSS2, TMPRSS3, TMPRSS5, TMPRSS6, TMPRSS9

Further genes annotated to more specific terms (124):
PLAU, PAMR1, F2, PRSS38, HP, PRSS54, CMA1, C1R, LOC696079, BMP1, PRSS42, PRSS21, A0A5F7ZDX7, MMP8, DPP7, RHBDL2, PRSS36, LONP1, PROZ, CTRL, KLK13, PRSS23, LOC699599, PRRG4, LOC722427,
PRSS16, OVCH2, KLK10, RHBDD2, RHBDD1, PRSS2, KLK1, F12, KLK14, PRSS1, PRRG3, PRSS35, LOC722420, F3, LOC106992406, ACE, LOC144333346, CFD, CLPP, LOC722432, PRSS43, CSMD3, CTSC, LOC719436, PLAT,
LONP2, PRSS48, LOC695594, MST1, PROC, LOC722413, PRCP, RHBDL1, CPVL, C2, C1RL, UBAC2, KLK3, RHBDF2, PARL, KLK4, A0A5F7Z9Q7, KLK6, RHBDL3, PRRG2, PRSS8, F10, SCPEP1, HABP2, LTF,
GZMB, KLK15, MASP2, C1S, HTRA4, GZMK, A0A5F7Z7S8, LOC698506, TLL2, HGFAC, CELA1, A0A5F7ZSB2, HGF, TLL1, F6W9V1, CELA3, LOC713144, PRSS58, KLK7, KLK8, PRSS53, LPA, LOC100425930, LOC114677048, CTSH,
MASP1, KLK9, PRSS41, CTRB2, KLK5, AZU1, RHBDD3, SEC11A, KLK11, CORIN, F9, PLG, CTSA, TPSG1, CSMD2, SEC11C, CORO7, OVCH1, F7, F7H7A1, CFB, RHBDF1, ACR, LOC709274

GO term: serine-type peptidase activity
Catalysis of the hydrolysis of peptide bonds in a polypeptide chain by a catalytic mechanism that involves a catalytic triad consisting of a serine nucleophile that is activated by a proton relay involving an acidic residue (e.g. aspartate or glutamate) and a basic residue (usually histidine).
Identifier: GO:0008236
Parent terms: is a peptidase activity; is a serine hydrolase activity
Child terms with annotated genes: serine-type endopeptidase activity (175); serine-type exopeptidase activity (11)
